ZNF416 (zinc finger protein 416)
Homo sapiens, ChEA3 tissue library, heart

Content: genes co-expressed with the factor in samples of this tissue

Co-expressed genes (300):
YAE1, DCTN5, ZNF16, WDCP, MIS12, DDX20, API5, LSM11, ZKSCAN4, SLC71A2, TRIM37, ACTL6A, HMGN4, EXOSC10, PRDM4, CDC23, ZNF473, TMEM254, ZNF627, UTP4, VIPAS39, NIPA2, EXD2, WASHC5, POLR3C,
ZNF35, CLP1, ZNF613, NANP, SLC25A15, SPTY2D1, DGUOK, ZNF614, ZIK1, ZBTB2, ZNF140, ZNF823, GTF2H3, ZW10, DESI2, PRMT5, TMEM184C, GDI2, KIAA1191, ENOPH1, STX6, ZDHHC13, ZSWIM3, ZNF155, ZNF180,
CYB5B, FASTKD3, CDC123, NVL, WDR53, GTF3C2, GALNT7, MRPL9, ZSCAN21, SEPTIN2, C10orf88, TMEM167A, MINPP1, NCBP2, TAF5L, CSNK2A1, NIFK, TSR1, RARS2, ZNF28, RPL7L1, FBXW8, TAF9, MTMR2, ZNF749,
SLBP, TTC27, PGBD1, HEATR6, CCT2, PTPN9, KANSL2, MRM2, CCDC6, SMG8, DHX57, SPIN3, LARS1, RYK, DDX50, DCLRE1B, SDAD1, PLPP6, UBTD2, ZMYM4, RARS1, PPP4R1, UTP14A, ZFP69B, ZNF625-ZNF20,
B4GALT4, ZNF134, UHRF2, CERS2, RBBP9, STAM, SLC37A3, PLRG1, RNF4, DDX47, DDX31, SMIM15, TTC8, GSKIP, CCNC, POLR2B, RFX5, RTCB, ZSCAN9, CCDC77, SPATA31H1, GTF2B, SLC71A1, ANOS1, HLCS,
ASTE1, POLE3, MTHFD1L, ERCC8, SKIC8, ZNF561, ZNF526, PSTK, CEP170, METTL18, MAP4K5, ZBTB49, LPIN2, RPP38, SIAH2, ZNF354A, STARD3NL, POLR3F, TULP3, STT3A, CENPS, ZUP1, MEX3C, RNF185, TIGD2,
SLC35B4, JADE3, TMSB15B, STIM2, PA2G4, TSEN15, ZDHHC20, MCTS2, FAM86DP, E2F3, ZNF443, TMEM181, ZSCAN32, ACACA, ZCCHC7, DHX40, AMMECR1L, TRIAP1, USP6NL, METTL6, SLC30A6, IARS1, EIF2S1, RCOR1, SF3B6,
RP11-366M4.11, ZNF623, ARMCX5, ATMIN, LUZP1, TLK2, ZKSCAN2, ATXN7L3B, DCAF13, ACBD6, TRMO, TAF1B, BACE1, SLC18B1, PRRC1, RTL10, KIAA0753, EXTL2, XRN2, POGK, PIGW, C4orf46, RPL26L1, NIPAL1, ZBTB1,
TMED2, AC011043.1, RBBP8, ZNF304, POP1, SNX12, MEAK7, DLG5, JRKL, ZNF689, TMEM237, TOPORS, PRKAB1, CRY1, POGLUT2, RNF34, ERI1, DUSP12, PARS2, DNMBP, PSPC1, CAPRIN1, AGPS, ERI2, NARS1,
SPRING1, ATF2, NIP7, BRD8, SGPL1, ZNF625, PDCD6, TOPBP1, ZNF215, SEC24A, MED1, MTNAP1, PLEKHA8P1, FAM120AOS, DCLRE1A, ZNF256, LDAH, CUL2, ZFYVE9, LSG1, RPS10, UCK2, PIP5K1A, COG6, FCF1P2,
RCN1, TMEM260, CCT8, IDH1, PRKCI, RRAGB, RMND1, TAF1A, CCT5, GET1, DPY30, UTP25, SASS6, FIG4, ALG8, CSTF2, AASDHPPT, HS2ST1, HSPA14, SLC38A9, TBCE, FZD6, COPB1, DHX8, DYNLL1,
WRN, SNX7, PHLPP2, CDK2AP1, MFAP3, UNC119B, HACL1, GMPR2, EFL1, COA7, ZNF616, GOLGA7, ADAMTS3, PALS1, RPL32P29, CDK14, PRORP, TPGS2, ESYT1, PDSS1, WDR5B, BFAR, ASNSD1, WASHC2C, PSMD10
